# PMC9710780-pone.0278155.s001.xlsx-Down-reg DEG-Ex-NRGN

Organism: Homo sapiens
Source: Enrichr library Rummagene signatures
Set type: gene sets mined from supplementary tables of open-access papers
Resource: https://rummagene.com/

Labelled down (69):
- PCDH9 (protocadherin 9)
- GGT7 (gamma-glutamyltransferase 7)
- MLEC (malectin)
- SLC12A5 (solute carrier family 12 member 5)
- RTN1 (reticulon 1)
- FAXC (failed axon connections homolog, metaxin like GST domain containing)
- GRIA2 (glutamate ionotropic receptor AMPA type subunit 2)
- CCNT1 (cyclin T1)
- NFX1 (nuclear transcription factor, X-box binding 1)
- MRPS26 (mitochondrial ribosomal protein S26)
- SPCS1 (signal peptidase complex subunit 1)
- SLC38A6 (solute carrier family 38 member 6)
- CHGB (chromogranin B)
- SPRED2 (sprouty related EVH1 domain containing 2)
- OPCML (opioid binding protein/cell adhesion molecule like)
- NDUFB5 (NADH:ubiquinone oxidoreductase subunit B5)
- APC2 (APC regulator of Wnt signaling pathway 2)
- ATP2B2 (ATPase plasma membrane Ca2+ transporting 2)
- PTPRN (protein tyrosine phosphatase receptor type N)
- POLR2J (RNA polymerase II subunit J)
- NETO1 (neuropilin and tolloid like 1)
- CLPTM1L (CLPTM1 like)
- PCMT1 (protein-L-isoaspartate (D-aspartate) O-methyltransferase)
- TMBIM6 (transmembrane BAX inhibitor motif containing 6)
- PARP8 (poly(ADP-ribose) polymerase family member 8)
- CLSTN1 (calsyntenin 1)
- HTT (huntingtin)
- PIK3R4 (phosphoinositide-3-kinase regulatory subunit 4)
- APP (amyloid beta precursor protein)
- CHGA (chromogranin A)
- MAGEH1 (MAGE family member H1)
- HACD3 (3-hydroxyacyl-CoA dehydratase 3)
- STEAP2 (STEAP2 metalloreductase)
- SLC22A17 (solute carrier family 22 member 17)
- TRPM7 (transient receptor potential cation channel subfamily M member 7)
- SCN2A (sodium voltage-gated channel alpha subunit 2)
- TMX4 (thioredoxin related transmembrane protein 4)
- NECTIN3 (nectin cell adhesion molecule 3)
- PCNP (PEST proteolytic signal containing nuclear protein)
- SHTN1 (shootin 1)
- DMAP1 (DNA methyltransferase 1 associated protein 1)
- ANO4 (anoctamin 4)
- POLR2J3 (RNA polymerase II subunit J3)
- OMG (oligodendrocyte myelin glycoprotein)
- LRRC4 (leucine rich repeat containing 4)
- ITM2C (integral membrane protein 2C)
- MT-CYB (mitochondrially encoded cytochrome b)
- SYP (synaptophysin)
- PCDH10 (protocadherin 10)
- LMTK1 (lemur tail kinase 1)
- CDS2 (CDP-diacylglycerol synthase 2)
- SLC39A10 (solute carrier family 39 member 10)
- RTN3 (reticulon 3)
- SEZ6L2 (seizure related 6 homolog like 2)
- CHL1 (cell adhesion molecule L1 like)
- LRRC9 (leucine rich repeat containing 9)
- SYNM (synemin)
- POLR2J2 (RNA polymerase II subunit J2)
- CREG2 (cellular repressor of E1A stimulated genes 2)
- RSPO2 (R-spondin 2)
- NCK2 (NCK adaptor protein 2)
- ZMAT4 (zinc finger matrin-type 4)
- PIK3R1 (phosphoinositide-3-kinase regulatory subunit 1)
- TBCA (tubulin folding cofactor A)
- ATP6V1A (ATPase H+ transporting V1 subunit A)
- DNM1 (dynamin 1)
- ZNF25 (zinc finger protein 25)
- TRMT10C (tRNA methyltransferase 10C, mitochondrial RNase P subunit)
- CD99L2 (CD99 molecule like 2)

Study: PMC9710780
